Organism: Homo sapiens
Source: GenCC gene-disease validity submissions

Genes (1):
- ACTG2 (actin gamma 2, smooth muscle): limited (autosomal recessive, Ambry Genetics); strong (autosomal dominant, Labcorp Genetics (formerly Invitae)) PMID:24777424 PMID:24901346

Disease: visceral myopathy 1
Identifier: MONDO:0020754
